# GOBP_NUCLEAR_RECEPTOR_MEDIATED_SIGNALING_PATHWAY

Organism: Mus musculus
Source: MSigDB 2026.2.Mm, GO biological process

nuclear receptor-mediated signaling pathway

Members (201):
Kdm5d, Rwdd1, Heyl, Thrb, Cry1, Rarg, Usp26, AA986860, Nr3c1, Ep300, Shq1, Dnaja1, Gm42742, Pou4f2, Stub1, Ddx5, Pias2, Ufl1, Carm1, Pak1, Ncoa3, Trp63, Vps11, Esrrg, Hmga1,
Ufsp2, Pim1, Nodal, Alox15, Pde3a, Lbh, Cry2, Paqr7, Rxrg, Tgif1, Pdk3, Nr2c1, Clock, Klf2, Hdac6, Gphb5, Snw1, Gprin3, Lmo3, Ntrk2, Zbtb7a, Ncor1, Srarp, Cited2, Akap13,
Sfrp1, Calr, Fkbp4, Rarb, Park7, Rnf14, Esr2, Nr1h4, Thap11, Igf1, Ube3a, Ppara, Ufm1, Calcoco1, Aldh1a2, Zmiz1, Skp2, Ar, Errfi1, Ube2i, Kank2, Ccdc62, Cyp7b1, Pgr, Arv1,
Fshr, Bmal1, Paqr8, Cyp26a1, Ptf1a, Zfp536, Foxh1, Tbx1, Foxp1, Rxrb, Gper1, Or51e2, Per1, Pparg, Asxl1, Kdm4c, Lats1, Nr0b1, Cst11, Rnf6, Ezh2, Tcf7l2, Mn1, Abhd2, Daxx,
Cnot1, Huwe1, Twist1, Isl1, Kmt2d, Prcp, Aldh1a3, Pml, Lep, Taf7, Plin5, Cnot3, Thra, Parp1, Trip4, Strn3, Sirt1, Nkx3-1, Kdm3a, Rxra, Tmf1, Pla2g10, Nr3c2, Vdr, Uba5,
Esrrb, Ubr5, Psmc3ip, Src, Cdk12, Zfp366, Ghrhr, Vps18, Dab2, Stard10, Snai2, Paqr3, Dnaaf4, Gm16364, Ctbp2, Ahr, Brca1, Smarca4, Ywhah, Trim68, Ptgis, Bmp2, Ncor2, Safb, Cnot9,
Ncoa1, Gh, Kmt2e, Cyp27b1, Ncoa2, Aloxe3, Hmga2, Trerf1, Med1, Asxl2, Greb1l, Hdac1, Pten, Ppp5c, Padi2, Ddrgk1, Tcf21, Bdnf, Trim24, Alox8, Safb2, Dhrs3, Esrra, Wbp2, Crebrf,
Rbfox2, Rhoa, Scgb2a2, Fabp5, Crkl, Foxa1, Nr1h2, Esr1, Gps2, Cyp26b1, Fam120b, Ddx17, Zdhhc7, Actn4, Prmt2, Nedd4, Hdac2, Jak2, Ptges3, Phb1, Rara, Ppargc1b, Klf9, Cnot2, Jund,
Phb2

Exact source: GO:0141193
